Organism: Rattus norvegicus
Source: miEAA, GO Annotations indirect mature

microRNAs (3):
- rno-miR-1-3p
- rno-miR-320-3p
- rno-miR-206-3p

microRNA set: prostate gland stromal morphogenesis (GO:0060741)
